Organism: Homo sapiens
Source: Enrichr library UK Biobank GWAS v1
Set type: genes mapped to variants associated with a trait
Resource: https://www.ukbiobank.ac.uk/tag/gwas/

Genes (35):
- SOX2 (SRY-box transcription factor 2)
- BDNF (brain derived neurotrophic factor)
- IGSF1 (immunoglobulin superfamily member 1)
- TACR3 (tachykinin receptor 3)
- LEPR (leptin receptor)
- MKLN1 (muskelin 1)
- JADE2 (jade family PHD finger 2)
- TENM2 (teneurin transmembrane protein 2)
- NR5A2 (nuclear receptor subfamily 5 group A member 2)
- WNT3 (Wnt family member 3)
- AR (androgen receptor)
- NR4A2 (nuclear receptor subfamily 4 group A member 2)
- ICE2 (interactor of little elongation complex ELL subunit 2)
- AKAP1 (A-kinase anchoring protein 1)
- PRDM13 (PR/SET domain 13)
- LRRC53 (leucine rich repeat containing 53)
- LRRC37A (leucine rich repeat containing 37A)
- TMEM38B (transmembrane protein 38B)
- VSIG4 (V-set and immunoglobulin domain containing 4)
- MC3R (melanocortin 3 receptor)
- HERC2 (HECT and RLD domain containing E3 ubiquitin protein ligase 2)
- LIN28B (lin-28 RNA binding posttranscriptional regulator B)
- TRPC7 (transient receptor potential cation channel subfamily C member 7)
- PAGE2 (PAGE family member 2)
- GTF2IRD2 (GTF2I repeat domain containing 2)
- ARMCX6 (armadillo repeat containing X-linked 6)
- SPIN4 (spindlin family member 4)
- BSX (brain specific homeobox)
- ARHGEF9 (Cdc42 guanine nucleotide exchange factor 9)
- HSD17B12 (hydroxysteroid 17-beta dehydrogenase 12)
- ZNF483 (zinc finger protein 483)
- CRHR1 (corticotropin releasing hormone receptor 1)
- RMI1 (RecQ mediated genome instability 1)
- ALX4 (ALX homeobox 4)
- MRTFB (myocardin related transcription factor B)

Gene list: Relative age voice broke 2385
